GMEB2 (glucocorticoid modulatory element binding protein 2)
Homo sapiens, ChEA3, ARCHS4 co-expression library

Content: the 300 genes whose expression follows the factor's most closely across public RNA-seq samples

Co-expressed genes (300):
SBNO2, UPF1, U2AF2, OGFR, GNB2, DCAF15, GRK2, FBRS, RAB35, PPP6R1, CSNK1G2, TMEM259, PCNX3, ZNF865, PKN1, CSK, SF1, ANAPC2, ELF4, DNM2, RAVER1, NBEAL2, NACC1, ERF, ZNF598,
NELFB, INTS1, CIC, PRRC2A, BAG6, REXO1, NDOR1, ZBTB7B, SART1, MARK2, PPP1R9B, GRK6, ATXN7L3, SEPTIN9, PBX2, VASP, HNRNPUL1, SMG5, PRKCSH, ZNF787, ARHGEF1, FMNL1, CLASRP, HNRNPL, KLF16,
ARHGDIA, MED25, ISY1-RAB43, CAPN15, MOGS, KMT2B, BCL9L, TYK2, SZRD1, KDM5C, APH1A, EFHD2, SCAF1, XPO6, SH3BP5L, TRIM28, SUN2, INPPL1, PIEZO1, TRAF7, ARHGEF2, STRN4, ARAP1, TRIM25, NADK,
AKT1, RARA, GMIP, SH3BP1, SCRIB, MYO9B, GATAD2A, LRP10, PACS1, NFKB2, SF3A2, ARHGEF18, MAP3K11, SF3A1, EEF2, ARHGAP45, XAB2, IRAK1, ARFGAP1, PRR12, EHBP1L1, IMPDH1, SBF1, PPP1R18, SLC4A2,
SNRNP70, CHERP, GNAI2, FBRSL1, MAZ, PHRF1, PNPLA6, RAB43, CENPB, TFE3, RAB5C, FLII, MTA2, SDF4, CLUH, UBTF, SLC2A4RG, ZYX, RPS6KA4, PPP1R12C, GAK, EML3, PGAP6, PITPNM1, RAPGEF1,
DAZAP1, TAOK2, RNF44, EHD1, ZDHHC18, SMARCD2, ABHD17A, MAP2K2, PXN, PRPF19, ULK1, HIRA, SEC16A, KLF13, CPSF7, MBOAT7, MYH9, STK11, GCN1, MED15, MAPKAPK2, LRCH4, ACIN1, DHX34, WDTC1,
SUPT6H, ABCA7, MKNK2, HDAC7, ADAM8, CANT1, TKT, ZNF512B, LENG8, RXRA, CRTC2, ATXN2L, DDX54, EIF4G1, TGFB1, RAB1B, LASP1, TEPSIN, GANAB, VARS1, HDGF, USP19, NOP53, ELL, NOP9,
CHPF2, CHMP4B, WAS, CSNK1D, CPSF1, LMF2, MINK1, MLLT6, SHKBP1, KDM2A, IRF2BP1, DUS1L, UBALD2, HCFC1, SMCR8, NCLN, DNAJC5, FBXL19, STK40, GRINA, WDR1, ZMIZ2, SYMPK, ZDHHC5, SRRT,
TNIP1, SETD1A, ARHGAP4, ATP13A1, STK10, CLCN7, NUP210, ARRB2, TCIRG1, JADE2, ATAD3A, STAT6, CCAR2, RNF31, CARM1, BTBD2, LMNB2, PCBP1, INO80E, PTPN23, CTDNEP1, NEURL4, ZNF646, DENND4B, SIPA1,
TCF3, TNRC18, GIGYF1, ATG2A, PTPA, TRABD, CMTR1, ADGRE5, MAFK, TELO2, POLRMT, RNF40, PLEKHM2, REPIN1, MTA1, TATDN2, PIM3, HLA-A, CNOT3, AP5B1, EDC4, RIN3, MCL1, AKNA, SRRM2,
CARMIL2, POM121, DHX37, GPSM3, WDR81, NCOR2, BCL3, ZNF777, RBM38, FAM53B, ILF3, DOT1L, SPI1, MAP3K3, IL4R, MLLT1, CORO1A, TMC6, TLE5, PES1, ABTB1, UBALD1, TPD52L2, DHX38, AKT1S1,
FLNA, DGCR2, CTDP1, INCENP, R3HDM4, GRAMD1A, GSK3A, FAM193B, HLA-B, LDB1, SCYL1, ANXA11, ARHGAP30, PKD1P1, SKIC2, PLXNB2, DVL1, CEBPB, LONP1, CCDC71, LEMD2, PHC2, TACC3, ANKRD52, FURIN
